microRNA set: microtubule-based peroxisome localization (GO:0060152)
Species: Mus musculus
Database: miEAA, GO Annotations indirect mature

microRNAs (14):
- mmu-miR-804
- mmu-miR-339-5p
- mmu-miR-10a-5p
- mmu-miR-494-3p
- mmu-miR-665-3p
- mmu-miR-1192
- mmu-miR-3089-5p
- mmu-miR-10b-5p
- mmu-miR-431-5p
- mmu-miR-495-3p
- mmu-miR-669e-5p
- mmu-miR-3082-5p
- mmu-miR-1195
- mmu-miR-706
